Organism: Xenopus tropicalis
Source: Alliance of Genome Resources disease annotations
Evidence codes: IEA electronic annotation

Associated genes (2):
- braf (B-Raf proto-oncogene, serine/threonine kinase): implicated via orthology, IEA based on BRAF (Hsa)
- src (SRC proto-oncogene, non-receptor tyrosine kinase): marker via orthology, IEA based on Src (Rno)

Disease: pancreatic acinar cell adenocarcinoma
A pancreatic adenocarcinoma that has material basis in cells with morphological resemblance to acinar cells and is associated with increased serum lipase.
Identifier: DOID:5742
Synonyms: pancreatic acinar cell carcinoma
Parent terms: is a acinar cell carcinoma; is a pancreatic adenocarcinoma
